Organism: Homo sapiens
Source: Human Phenotype Ontology gene annotations

Genes with this phenotype in their diseases (14):
- RBM10 (RNA binding motif protein 10): TARP syndrome (ORPHA:2886, very rare); TARP syndrome (OMIM:311900, occasional)
- PCGF2 (polycomb group ring finger 2): turnpenny-fry syndrome (OMIM:618371)
- NOG (noggin): multiple synostoses syndrome 1 (OMIM:186500)
- SETBP1 (SET binding protein 1): Schinzel-Giedion midface retraction syndrome (OMIM:269150)
- NFIX (nuclear factor I X): Marshall-Smith syndrome (OMIM:602535)
- ARID1B (AT-rich interaction domain 1B): Coffin-Siris syndrome 1 (OMIM:135900)
- FRA10AC1 (FRA10A associated CGG repeat 1): neurodevelopmental disorder with growth retardation, dysmorphic facies, and corpus callosum abnormalities (OMIM:620113, 1/5)
- RNU4-2 (RNA, U4 small nuclear 2): neurodevelopmental disorder with hypotonia, brain anomalies, distinctive facies, and absent language (OMIM:620851, 6/50)
- GPC3 (glypican 3): Simpson-Golabi-Behmel syndrome type 1 (OMIM:312870, 1/6)
- NIPBL (NIPBL cohesin loading factor): Cornelia de Lange syndrome 1 (OMIM:122470)
- BUB1B (BUB1 mitotic checkpoint serine/threonine kinase B): mosaic variegated aneuploidy syndrome 1 (OMIM:257300)
- LRP2 (LDL receptor related protein 2): Donnai-Barrow syndrome (OMIM:222448, 2/17)
- FLVCR1 (FLVCR choline and heme transporter 1): neurodevelopmental disorder with microcephaly, absent speech, and hypotonia (OMIM:621060, 1/1)
- LAMA5 (laminin subunit alpha 5): bent bone dysplasia syndrome 2 (OMIM:620076, 2/3)

Phenotype: Short sternum
Decreased inferosuperior length of the sternum.
Identifier: HP:0000879
Parent terms: is a Aplasia/Hypoplasia of the sternum
